microRNA set: inositol 1,4,5 trisphosphate binding (GO:0070679)
Species: Rattus norvegicus
Database: miEAA, GO Annotations indirect mature

microRNAs (2):
- rno-miR-135a-5p
- rno-miR-26b-5p
